Organism: Homo sapiens
Source: Harmonizome dataset GO Cellular Component Annotations 2015
Set type: cellular component

Genes (5):
PSMA8, PSME4, PSMB9, PSMB8, PSMB10

Gene set: spermatoproteasome complex
A proteasome specifically found in mammalian testis. Contains the proteasome activator PA200 in the regulatory particle, and beta1i, beta2i, beta5i and/or alpha4s in the core (20S) subunit. Beta1i, beta2i and beta5i are inducible catalytic subunits, closely related to beta1, beta2 and beta5. Alpha4s is a sperm-specific 20S subunit, but unlike other alternative 20S subunits alpha4s lies in the outer alpha-ring and lacks catalytic activity. (Gene Ontology, GO_1990111)
Link: http://amigo.geneontology.org/amigo/term/GO:1990111
